Relations of Homo sapiens PRSS55 in curated interaction databases, through Pathway Commons

PRSS55 interacts with CALM1 (BioGRID) [PMID 16512683]; CALM2 (BioGRID) [PMID 16512683]; CALM3 (BioGRID) [PMID 16512683]; GPBP1 (BioGRID) [PMID 26496610]; IBTK (BioGRID) [PMID 26496610]; MRPL57 (BioGRID) [PMID 26496610]; OTUD4 (BioGRID) [PMID 31138677]; PARP10 (BioGRID) [PMID 26496610]; PTPRS (BioGRID) [PMID 26496610]; RNF40 (BioGRID) [PMID 26496610]; SETDB1 (BioGRID) [PMID 26496610]; STRAP (BioGRID) [PMID 26496610].